locomotor rhythm (GO:0045475)
Drosophila melanogaster, FlyEnrichr library GO Biological Process GeneRIF

Set type: genes linked to the term through PubMed papers that mention both

Genes (10):
- Atg5 (Autophagy-related 5)
- Atg7 (Autophagy-related 7)
- Dh44-R1 (Diuretic hormone 44 receptor 1)
- HDAC4 (Histone deacetylase 4)
- Hr51 (Hormone receptor 51)
- Hug (Hugin)
- Rh7 (Rhodopsin 7)
- Sik3 (Salt-inducible kinase 3)
- Srrm1 (Serine-arginine repetitive matrix 1)
- mTor (mechanistic Target of rapamycin)
